Organism: Sus scrofa
Source: Gene Ontology annotations
Aspect: biological process
Evidence codes: IEA electronic annotation

Genes annotated directly (3):
- NEDD4 (NEDD4 E3 ubiquitin protein ligase): involved in, IEA
- PRKCE (protein kinase C epsilon): involved in, IEA
- WNK3 (WNK lysine deficient protein kinase 3): involved in, IEA

Further genes annotated to more specific terms (89):
- A0A5G2QQF7
- AFG3L2 (AFG3 like matrix AAA peptidase subunit 2)
- AKAP6 (A-kinase anchoring protein 6)
- AMIGO1 (adhesion molecule with Ig like domain 1)
- ANK2 (ankyrin 2)
- APLNR (apelin receptor)
- ATP1B1 (ATPase Na+/K+ transporting subunit beta 1)
- ATP1B2 (ATPase Na+/K+ transporting subunit beta 2)
- BPIFA1 (BPI fold containing family A member 1)
- CACNA2D1 (calcium voltage-gated channel auxiliary subunit alpha2delta 1)
- CACNG1 (calcium voltage-gated channel auxiliary subunit gamma 1)
- CACNG6 (calcium voltage-gated channel auxiliary subunit gamma 6)
- CAPN3 (calpain 3)
- CASQ1 (calsequestrin 1)
- CASQ2 (calsequestrin 2)
- CAV3 (caveolin 3)
- CBARP (CACN subunit beta associated regulatory protein)
- CD19 (CD19 molecule)
- CDK5RAP1 (CDK5 regulatory subunit associated protein 1)
- CEMIP (cell migration inducing hyaluronidase 1)
- CLIC2 (chloride intracellular channel 2)
- COMMD1 (copper metabolism domain containing 1)
- CXCL11 (C-X-C motif chemokine ligand 11)
- DIAPH1 (diaphanous related formin 1)
- DPP10 (dipeptidyl peptidase like 10)
- DPP6 (dipeptidyl peptidase like 6)
- DRD1 (dopamine receptor D1)
- EPO (erythropoietin)
- F2 (coagulation factor II, thrombin)
- F2R (coagulation factor II thrombin receptor)
- F2RL3 (F2R like thrombin or trypsin receptor 3)
- FKBP1A (FKBP prolyl isomerase 1A)
- FKBP1B (FKBP prolyl isomerase 1B)
- FXYD1 (FXYD domain containing ion transport regulator 1)
- FXYD3 (FXYD domain containing ion transport regulator 3)
- FYN (FYN proto-oncogene, Src family tyrosine kinase)
- GNB2 (G protein subunit beta 2)
- GPER1 (G protein-coupled estrogen receptor 1)
- GRM6 (glutamate metabotropic receptor 6)
- HAMP (hepcidin antimicrobial peptide)
- HRC (histidine rich calcium binding protein)
- ISCU (iron-sulfur cluster assembly enzyme)
- KCNAB1 (potassium voltage-gated channel subfamily A regulatory beta subunit 1)
- KCNAB3 (potassium voltage-gated channel subfamily A regulatory beta subunit 3)
- KCNE1 (potassium voltage-gated channel subfamily E regulatory subunit 1)
- KCNE2 (potassium voltage-gated channel subfamily E regulatory subunit 2)
- KCNE5 (potassium voltage-gated channel subfamily E regulatory subunit 5)
- KCNG3 (potassium voltage-gated channel modifier subfamily G member 3)
- KCNG4 (potassium voltage-gated channel modifier subfamily G member 4)
- KCNH2 (potassium voltage-gated channel subfamily H member 2)
- KCNIP1 (potassium voltage-gated channel interacting protein 1)
- KCNIP3 (potassium voltage-gated channel interacting protein 3)
- KCNK16 (potassium two pore domain channel subfamily K member 16)
- KCNQ1 (potassium voltage-gated channel subfamily Q member 1)
- KCNS1 (potassium voltage-gated channel modifier subfamily S member 1)
- KCNS2 (potassium voltage-gated channel modifier subfamily S member 2)
- MCUB (mitochondrial calcium uniporter dominant negative subunit beta)
- MMP9 (matrix metallopeptidase 9)
- MS4A1 (membrane spanning 4-domains A1)
- NEDD4L (NEDD4 like E3 ubiquitin protein ligase)
- NPPA (natriuretic peptide A)
- NPSR1 (neuropeptide S receptor 1)
- OSR1 (odd-skipped related transcription factor 1)
- P2RX4 (purinergic receptor P2X 4)
- P2RX7 (purinergic receptor P2X 7)
- PCSK9 (proprotein convertase subtilisin/kexin type 9)
- PLA2G1B (phospholipase A2 group IB)
- PLCG1 (phospholipase C gamma 1)
- PLN (phospholamban)
- PML (PML nuclear body scaffold)
- PSEN2 (presenilin 2)
- PTK2B (protein tyrosine kinase 2 beta)
- PTPN3 (protein tyrosine phosphatase non-receptor type 3)
- RANGRF (RAN guanine nucleotide release factor)
- RYR2 (ryanodine receptor 2)
- SELENON (selenoprotein N)
- SLC31A2 (solute carrier family 31 member 2)
- SNCA (synuclein alpha)
- SPG7 (SPG7 matrix AAA peptidase subunit, paraplegin)
- SRI (sorcin)
- TRDN (triadin)
- TRPC1 (transient receptor potential cation channel subfamily C member 1)
- TRPC3 (transient receptor potential cation channel subfamily C member 3)
- TRPV4 (transient receptor potential cation channel subfamily V member 4)
- UBASH3B (ubiquitin associated and SH3 domain containing B)
- UCP2 (uncoupling protein 2)
- WNK1 (WNK lysine deficient protein kinase 1)
- WNK2 (WNK lysine deficient protein kinase 2)
- WNK4 (WNK lysine deficient protein kinase 4)

GO term: regulation of monoatomic cation transmembrane transport
Any process that modulates the frequency, rate or extent of cation transmembrane transport.
Identifier: GO:1904062
Parent terms: is a regulation of monoatomic ion transmembrane transport
Regulates: regulates monoatomic cation transmembrane transport
Child terms with annotated genes: regulation of iron ion transmembrane transport (2); regulation of potassium ion transmembrane transport (27); regulation of sodium ion transmembrane transport (16); regulation of copper ion transmembrane transport (1); regulation of calcium ion transmembrane transport (50); negative regulation of cation transmembrane transport (17); positive regulation of cation transmembrane transport (39)
